r7 part of dorsal parvicellular reticular formation
Mus musculus (genes given as human orthologs), Harmonizome dataset Allen Brain Atlas Adult Mouse Brain Tissue Gene Expression Profiles

Set type: tissue
Association: gene-tissue associations by differential expression of gene across tissues
Measurement: gene expression by in situ hybridization

High expression (531):
PLCB3, DSCC1, APH1A, TECR, TYW2, GPR143, COQ3, DIPK1A, SLC25A40, DMXL1, UBE2R2, THOC7, FOXD2, TYMS, CREB3L2, TACR2, PAX8, SFMBT1, NKRF, EPHB2, RBIS, GIMAP1-GIMAP5, RBMS1, FARSB, FKBP2,
KCNJ1, OSBPL1A, ZNF326, FDX1, GALNT12, SMU1, NOD1, PLEKHN1, ZNHIT1, KLHDC7A, PTH1R, MMRN2, URB2, NCCRP1, ASB12, ASIC5, TAS2R60, ING1, GJA3, SLC4A8, MSH2, MRGPRF, TCIRG1, PIGQ, SYMPK,
GHSR, GNE, FLT4, FASTKD1, SLC9D1, MRM3, ATP4A, MRE11, ZNF654, LLGL1, HMGXB3, LIN54, BCL6B, TRIM7, C8orf74, VWA2, SIT1, TBXT, CCDC102A, MAP2K7, SHROOM2, GFUS, SELENOO, QTRT2, SCGB3A1,
FUCA2, PAX2, ASB14, VIP, EXOSC1, GLB1L3, PRELID3A, TLK2, IHH, TIGD4, NDUFB10, RBP3, MRPS7, ATG14, CLN8, PTCD2, CCDC174, GPATCH11, SYNCRIP, ASPG, BBS2, SLC22A24, ACBD3, ANGPTL2, DCUN1D4,
PCSK7, ECM1, COMTD1, TDRD1, ADAMTS14, RAB32, STAB2, GOLT1B, C4orf50, ZBTB25, MBNL1, PARP16, TUBE1, IL36R, LATS1, ZBTB1, ZFP1, PRKAR2A, STEAP4, CORO6, PPP1CB, GTF3A, PIKFYVE, LDAH, GSTM3,
LIPE, PIGX, TRIM72, DCAF15, FAM111A, MRPL43, HJURP, SLC34A2, ADAM32, AEN, HOXC11, MTO1, RIC3, CYP7A1, TIMM17A, PAX7, SPAST, ATAD2B, CLRN1, MFSD1, PSMA7, MOB3C, CLUH, SDR39U1, RPAP1,
MIA2, MAP1LC3B, COL14A1, LYSMD1, RNF4, BTBD16, GHRH, MSX2, SLC11A2, NYNRIN, TMEM80, ASTE1, EIF4B, OR13G1, PSTK, EPPK1, TRARG1, NME2, TRPV6, DNMT3A, OR51S1, DTD1, CLDN14, ACAD9, UBE2N,
MAP3K4, PFKFB3, ANKRD28, CMC1, TLR5, PNKD, CHMP3, ZNF322, NEK3, ASGR1, BICDL1, COPG2, UFSP2, TMEM267, RTL8C, ANKRD27, OCIAD1, ZNF804B, C1QBP, NR2C2AP, PIGB, ZNF618, GPATCH2L, SNAPC5, PGP,
TRMU, METTL24, CCL1, TYW5, STOX1, MTERF3, LRRCC1, ZNF444, KLF1, FPGS, GSDME, ARL9, PKP1, IL17A, SLC35B4, QRSL1, TLR8, BTNL9, REN, EEF1E1, HAPLN1, MSGN1, FSIP2, CBY2, NIPAL1,
AVL9, PTPRM, MARF1, PAIP2, OR13A1, SZT2, TMPRSS12, TMCO5A, SMO, SOX11, DRC2, EIF5, POFUT2, RABGAP1, HAAO, NKIRAS1, BACC1, NFYC, SUCNR1, SMIM19, ZNF519, TRIM38, LSP1, MRPL51, ICAM1,
SPDL1, TIRAP, ZNF667, RRM1, CCDC68, PTGES3, ARHGEF10, SLC39A4, LRRC3C, ARHGEF11, MEFV, ANGPTL6, MRPL10, R3HDML, EIF3K, RNF168, FGF20, DNAJB14, VEPH1, KCND1, ATIC, MPP1, DMBX1, PAIP1, ADAM9,
ALS2CL, AGAP1, RGS10, PLEKHS1, CD151, PBRM1, NCKIPSD, TAOK3, FAM151B, USP8, ZNRF2, MVB12B, TTI2, CDCA4, TNNI3K, ZBTB40, ALMS1, PSMD11, GTF3C6, NAIF1, CNTNAP1, MREG, PAPSS1, PIGO, EME1,
CDKL4, JAK3, PLEK, DNAAF6, KCNH2, FMO3, SLC25A25, ARAP3, TAF1B, GLRX3, CD2AP, RUVBL2, NRL, KANK1, TSC1, GMPR, PSMC1, ARID3A, KCNA10, ADGRG3, KCNA7, G0S2, PMS1, PNMA3, MRPL9,
APOL2, CYP2R1, MSANTD3, TIMM23, HAO1, YTHDF3, MTDH, DDX60, EVPL, FARSA, KREMEN2, CABYR, TFDP2, SNX19, NT5C1B, AMBRA1, USP33, ALKBH4, NICN1, YIF1B, CHPF, ERMARD, TTC9C, BABAM2, LEPROTL1,
CXCL16, SCAMP3, RND1, GLB1L, IDO1, EDA2R, CSNK1G2, ADGRE1, NAP1L4, AANAT, CYSLTR1, RNF220, ELOVL6, STX6, CCDC47, MYLK4, GSDMD, CCT6A, TRMT1L, DMGDH, STAT2, ASAH2, AMER1, TIMM9, ATP5MF,
COL4A6, HOXB2, ARL4C, NOP9, TMEM252, PPP2R3C, UBLCP1, EPM2A, DNAAF11, IMP3, TBC1D31, S1PR4, MMD2, MGRN1, GLRA4, CD48, HMX1, NIT1, ARHGEF37, SMG8, ITPR2, KIAA2013, LYZL6, NUAK2, CPLX1,
HS6ST1, PLXDC1, WNT2B, GLIS2, PIGZ, SCARB1, ANXA2, POLR2M, FBXW2, HIGD2A, TAS2R46, ZFAND1, MRPL19, NSUN5, MPC1, CHP1, COMMD9, SALL4, NRF1, ZFAND2B, NUBP1, PDCD11, FOXO4, OR4M1, PPHLN1,
RNF208, EXOC6B, OAS3, TSPO, SNAPC2, DOP1B, ATP1B4, ZBTB7A, YPEL3, THOC5, VWCE, GNAT3, GUCY1A2, ALKBH6, ATF4, ATXN1, SURF2, ZZEF1, YRDC, PRIM1, PNPO, SMAD6, VPS29, B9D1, ODF1,
PID1, TBC1D15, TMEM208, ETV3, MCC, ITGAX, ZMPSTE24, KMT5A, GPX5, BBOX1, GPR180, NDUFAF7, IL21R, PRRX2, STIP1, STK31, DDIT4, ZZZ3, ZNF274, SRPRB, GADD45GIP1, PYGO2, THTPA, CXCR6, RBM11,
KAZALD1, SGCB, BBC3, IRGM, MAP1LC3A, HAGHL, BHLHE23, JAKMIP2, CMTM2, CDK2AP1, LY75, CLHC1, BEND6, ABCC1, GPR63, CAPN7, TEFM, PM20D1, ZNF800, GPR157, LIG4, TK1, KNOP1, GDAP2, GGA3,
PSMC2, FUT9, DISP2, ITPKB, PDCD6IP, NR1H2, PKD1L3, GARIN2, BPIFB6, FANCM, MPLKIP, NDUFS1, APLP1, OGDHL, YLPM1, ATRIP, SPNS2, SNRPD3, FUT1, SLAIN1, GAL3ST4, TEX46, ELOVL2, TICRR, TBX15,
EXOC2, SLIRP, DRG1, RND2, FAM169A, RTN2

Low expression (385):
CCNG1, ZIC2, FRMPD2, IFIT1B, C1orf54, KIF4A, PRDM9, FAM180A, SVBP, LZIC, APOLD1, TTLL6, KMO, DNASE1L3, SUCO, PCK1, OSBPL3, TMEM119, OR52I2, MATN4, FERMT1, PLAC1, XRCC4, CES4A, PIP5K1A,
LLGL2, ZHX2, ITM2B, ENOX1, SEC63, NEIL3, OXCT1, TXNDC2, NR2F1, WIPF1, LYG1, KRT15, TPD52, RBPMS, LRRC3B, AUP1, RHOBTB2, FMO1, SPAG8, CLBA1, HACL2, ASPN, PRR14, ANAPC16, ZNF354A,
NME4, SESN2, CYYR1, SARDH, ZNF648, RPL11, METTL8, IFT38, CUL2, TOMM6, GPR26, WLS, MLF2, NIPAL2, CYBB, SCARF1, KRI1, SLC25A35, MYF6, UBE2T, ABHD17C, TBC1D32, LIMA1, ZNF496, MYLIP,
CCN5, TMEM168, SLC26A11, ILK, NUPR1, CCL25, CXCL12, MMP12, DCAF12L2, CABP5, ESYT2, LARGE2, SYTL4, SERPINA1, XPO1, SPATA2, RGR, PLEK2, NLRP2, INMT, EPOR, CCNB1, PDE5A, DCTPP1, ZNF346,
SNAI1, NEDD8, COL1A1, MRGPRG, UGT2B7, ECT2, GNPAT, PIGN, CLDN8, RETN, PES1, UHRF1, MMRN1, PM20D2, IFI44L, DNAH5, EMP3, LSR, MAML3, FXYD1, GPC6, NOX4, LPO, SLC15A2, MIS12,
LYRM2, XYLT2, EMC2, FOXH1, SNX24, KANSL1, FAP, FXR2, SPHK2, ANG, SDCCAG8, HIF3A, PNLIPRP2, ALAS1, NXPH3, INPP1, CDCA3, PSMD3, TMEM237, PLEKHF1, NECAP2, TTC8, SLC1A2, DAPK2, CD300E,
HK3, EXOC6, RARS2, EEF1G, ZNF91, SUMO2, ZFP36L1, IER3IP1, SELENON, ZCCHC9, TRAFD1, PLEKHG6, ELMO2, DSTN, AKT2, ARHGEF26, HMGCS2, SHMT1, RPE, CXCR1, ZBTB39, TOM1, NAGA, RFLNB, SLC5A11,
MCFD2, CSTF3, DUSP12, GOLGA2, AQP3, SLC6A19, RPL27, SNRNP35, MACROH2A1, RGS20, CD79A, TP53RK, CHD3, ALDH6A1, ZBTB22, LRRC40, MYOD1, CTDSPL, BDKRB1, MTMR4, RHBDL1, LRP4, RIPOR2, CHSY1, MMS22L,
BTG2, CFAP141, BACE1, LRRK2, SMAGP, CFL1, WBP4, SELL, TAFA3, ARAF, RSBN1, PHF14, KMT5B, ADNP2, VPS52, LACC1, INHBC, COL8A2, CLDN18, FOS, APOF, COQ8A, SND1, RASSF1, TRPS1,
VMAC, SURF4, CRIP1, C1QTNF9B, MED29, SLC7A11, USP2, LEFTY2, DNAJC4, PDX1, C8orf76, HSD17B10, RTP2, KCNU1, MPG, ICOS, CSNK2A1, SHANK2, CTNND1, SLC34A3, TMEM82, MCOLN2, ZBTB11, EGFL7, MTERF4,
TAAR6, IGFBP1, AP3D1, RDH5, CYSRT1, LRRC42, SGCE, ARSK, APBA3, SLC46A3, SPAM1, PRR3, SULF2, LOC102288414, SEC22A, DCLRE1A, GRM1, GPR132, KAT2A, SYT17, TEX9, CASP7, MMP14, KRT79, KDM8,
NUDT2, MID1IP1, CPNE2, PARP8, PPRC1, MAP7D3, MISP, ACOX1, MAGEH1, RNF141, SLAMF9, PRRC1, MAD2L2, CLCA1, DGKZ, EXT2, PPIL6, AS3MT, VRK2, ARID1B, IDO2, SLC6A20, GPR20, NADSYN1, CHRNE,
PSD2, PDZD11, ABI1, PTK2, A3GALT2, MOXD1, SHTN1, RNPC3, SERGEF, DSG1, NEURL3, TGFB1, HSPA2, CCBE1, MFRP, MTMR9, SLC35D4, SLC22A25, ELMO3, CCNYL1, B3GNT3, NPM3, DYNLRB2, SSR3, ARHGAP1,
WDR5, NUCKS1, CCNT1, PELI1, ZNF280B, MPHOSPH6, MALSU1, DGKG, PI15, APH1B, OR14J1, RGCC, SMARCC2, CYP7B1, CSF2RA, LAG3, RTL6, AGBL5, ELK4, MAMDC2, PLB1, SLC7A8, STAT5B, GPR15, HABP2,
SPRYD7, MAST3, SLC16A13, DCTN6, HYAL1, IVNS1ABP, MARCKSL1, SAP30BP, CYRIA, RING1, EIF4EBP2, C1QA, CLPS, NR3C1, THOC1, CHRND, FCGR1A, NCOA3, APIP, ALDH18A1, PSMG3, TMEM154, ATF5, ADPGK, AGXT,
LPCAT3, SH3TC1, WWTR1, CREB3L4, GFPT2, ROR2, KIF16B, MYO1B, CLN3, TEX13A
